MP_MISALIGNED_TEETH
Mus musculus, MSigDB 2026.2.Mm, Mammalian Phenotype Ontology

abnormal alignment, positioning, or spacing of the teeth

Exact source: MP:0030540

Members (56):
Lztfl1, Spry4, Mast4, Gtf2ird1, Fanci, Ehmt1, Ccnd1, Slc39a13, Dmp1, Chaserr, Peak1, Diaph1, Papss2, Msx2, Hbs1l, Mmp14, Tom1l2, Fgfr2, Ltbp3, Ctsk, Foxn3, Pitx2, Fgfr3, Ibsp, Pkhd1,
Npr2, Ehd1, Dym, Sirt6, 4930453N24Rik, Antxr1, Fgf9, Mtf2, Dnm3os, Lmna, Med13l, Slc6a5, Tgfb1, Foxa2, Ctnnb1, Baz1b, Atr, Rai1, Nsd2, Mecp2, Dmrt3, Ednra, Spry2, Strada, Csgalnact1,
Mecom, E330023G01Rik, Cbx2, Zic3, Nphp3, Cdo1
